Organism: Homo sapiens
Source: Harmonizome dataset CCLE Cell Line Gene Expression Profiles
Set type: cell line
Association: gene-cell line associations by differential expression of gene across cell lines
Measurement: gene expression by microarray

High expression (477):
PRKCI, MAB21L3, VTCN1, PHACTR2, TSPAN17, MFGE8, ACTRT3, SORT1, LOC100505710, WWC2, KIAA1191, DPY19L4, SLC38A9, CELSR2, UCA1, LRRC39, ZFP62, HNRNPAB, PCCB, REV3L, DGKH, ZFTRAF1, CBLC, EFR3A, SLC6A12,
MAN1A2, TTC27, TMEM167B, HEBP2, FUCA1, CLDN16, ZNF879, RNF115, CLCC1, SLC29A2, RHPN1-AS1, LOC100049716, ATP5PB, MAGIX, RMND5B, GSG1L, MSLN, SHARPIN, CNOT6, ITGB8, AP2M1, ZNF252P, SLC50A1, FBXO34, TMCC3,
PNKP, SLC44A2, LAPTM4B, LAMA3, RIPK4, VANGL1, JRK, BNIP1, GPSM2, ZNF16, LOC100507291, KLHL27, NUDT17, DCTD, KLK7, PEX3, TNNC1, NSD1, ZNF572, ZNF7, KLHL9, SLC66A1LP, PUF60, ZNF354A, WNT7A,
ITFG1, CYP4F11, CWH43, TMCO4, ZMYND11, EGFL6, HAPLN3, TMEM65, SIKE1, MTCH1, ZNF250, DSCAML1, GPAA1, GPR137C, CYC1, MYO3B, RPL8, MPPE1, CAPN14, ZNF251, ZIC4, TMEM182, HSPB3, PALM3, SIMC1,
SLC45A4, DRAM2, TPMT, SCRIB, CASKIN2, SH2D2A, FAM107A, DERL1, HIGD2A, QTMAN, DLG1, REPS1, COPB2, PTK2, PFN4, PRSS50, CCDC146, FYTTD1, DAAM1, CTTNBP2NL, PHC3, VPS28, GORASP2, LOC440981, TBL1XR1,
LIX1, L2HGDH, PRR15, DHX29, LAMTOR5, THNSL1, IL1R1, AIG1, AGTRAP, ING2, SYTL2, LRRN1, SLC26A7, IDI1, CHST6, CAPN13, OSBPL11, ZBTB22, PDE9A, USP51, SPMIP5, TBX19, GNAI3, SLC6A13, MOB3B,
MTREX, ZNF704, AGO2, CAMTA1, METTL15, OTUD7B, DOCK3, DDX47, STAG1, TMEM41A, RPL39L, FAM20A, FBN3, CNNM4, ADRA1B, POLR2H, ERMP1, MCU, CPSF1, ZSCAN31, IGF2BP3, APH1A, ALPL, ABCA4, SFMBT1,
RUFY1, STOX2, M1AP, MYO3A, PIGX, PRDX5, MAML1, SOS2, FAF2, MBD5, WTIP, ZBED2, STK3, RNF7, CLDN10, MRPL19, GMFB, ARMC3, PHACTR4, COMMD5, UBE4B, RP1, TAFA4, MAPK14, PBX2,
RAB4A, LINC00113, RD3, RFPL1S, KCTD1, TPK1, ATAD2, MTBP, FOCAD, EPYC, SMCO4, MACC1, CRB3, CD180, RABGGTA, NMNAT1, ADAMTS1, N4BP3, RAB12, CLDN6, TESMIN, DOK7, ICMT-DT, CIB2, MOV10,
SPOPL, DCUN1D1, WDR53, UBE2H, ADAM32, MAPK9, TUBA8, MYNN, NTF3, PHF20L1, PLAA, MGAT1, PNMA8A, ANAPC13, AHCYL1, SFXN1, NFYA, CCDC126, TAC3, SLC34A2, ZCWPW2, EML2, DNM3, TRAPPC11, NSUN7,
MUC3A, DPY30, PHYH, NCBP2, HSF1, CLDN4, RRAGB, CLCF1, CHRAC1, GNAI1, ZNF114, SCRN1, ZC3H3, FGF18, PTGS1, S100A1, RPTN, MISO1, PSRC1, KRCC1, CLIC5, EXOC5, TNNI3, CDKN2AIP, SCEL,
PLEKHB2, BCL9, FAM91A1, TSPAN1, MESP2, HOMEZ, TYW2, CRISPLD1, ARNT, S100A13, EPS8L1, RIMS1, SHROOM3, B4GALT7, LPP, TTC39C, LOC100506870, UIMC1, SUCLA2, NRAD1, HPN, UBE2E2, HEXIM1, CAAP1, CPVL,
MTMR10, TMEM37, SLC18B1, KLHDC2, KLK8, ADCY2, PLEKHA4, MROH1, PANK4, HIF3A, RYR1, HIVEP2, LPP-AS2, MAJIN, PRPF40B, FKBPL, KLRF1, COL26A1, SGMS1, TMEM139, C8orf33, GARIN5A, LOC100506271, NSMCE2, FMO1,
LRCH2, TNNT1, DLGAP5, SOCS4, MAF1, SLC4A11, SERTAD1, LOC100130992, TEAD2, ATP1A1-AS1, GASK1A, HAUS6, SLC2A12, CLTB, ZNF630, ADAM21, DHCR7, BCAM, STRIP1, PPCS, MSMO1, RHPN2, HERPUD2, DHDH, NYNRIN,
RDX, TMEM192, ADAMTS5, DNMT3L, LSM4, PER3, PABPC4L, CDR2L, SEC14L1, SEC62, TAF2, RHOC, MIR99AHG, MFSD6L, MEIS1, CSDE1, LEMD1, TUSC1, HSD17B14, TRIM33, SVOPL, ILDR1, TMED4, ACSM5, HACD4,
TMC4, RFXANK, MICB, MVB12A, COXFA4, PALS1, ACAP2, SPRY1, NDUFB9, ZNF707, ANKRD29, KIF1B, GEMIN2, MARCHF2, MRPL33, NR2F6, SUMO3, WNT2B, UFSP2, IGLON5, C6orf132, LYNX1, KCNJ1, RHBDD2, ACP6,
TMPRSS4, GNGT2, TRIM45, CRYAB, LOC100507642, ATP5F1C, RAB3GAP1, IMMT, SEPTIN10, MIPOL1, CLUL1, RAI14, PCDHB13, PTP4A3, RACK1, PPP1R16A, NRAS, HECTD1, GPR160, ZFAND3, VPS72, TSLIG3C, B4GALT4, WBP2NL, AK3,
GIPC1, TGM1, LOH12CR2, KCNQ3, FAAH2, COX5B, KTN1, LACTB2, LOC100506497, DVL3, CC2D1A, SMIM7, LMAN2L, P3H2, ID1, ATP2B2, PAX8, VTA1, STYK1, PLLP, C8orf82, DLX3, TMEM144, ERBB2, HDGF,
LY6G6C, COG6, RBP2, KBTBD3, MTA3, DNAAF11, TMEM39A, CCL7, SERTM1, ITPKC, ARHGAP39, DNAJC22, HENMT1, HEBP1, TOB2, NTAQ1, GPX8, NDUFA1, ITIH2, ACTR10, YWHAZ, AP5M1, CMAS, PTPN21, TMPRSS13,
TBC1D31, PYCR3

Low expression (1218):
HNRNPDL HNRNPD GTF2B PEX16 PTRH2 SLC5A2 TEFM NUTM1 ARHGAP33 CBX8 CSN1S2AP HARBI1 GALK2 PCYT1B IGSF9B STOML3 IGKC PKD1 LINC00242 C2CD4C MAP1A NOC4L NRXN1 CSMD1 LOC100129617
RPS27L ZKSCAN3 CDHR5 PIP TERT SFTPB CELA2B EDDM3A LOC400548 MCHR1 COL11A1 PNLDC1 GPR82 LRTM1 DKFZP434A062 PITPNB ZNF598 GATA1 TRIM10 TRMT61A GOLGA7B LAT C10orf95 SELPLG FABP7
LEFTY2 DIO2 INTS12 CRY2 RSL24D1 CARTPT SLC28A3 VWA5B1 ELOB DNTT CAPRIN1 RBFOX1 DGKZ MS4A4A TFB1M ZNF324B VIPR2 ZNF513 TNFRSF9 FABP1 NPFF SYN3 BEST1 FSIP2 THEMIS
LINC02880 HTRA3 PTH2 IL3RA RBMY2FP FGF1 MLXIP GRIN3A LINC01587 UTP6 ATP1B4 ATAD5 SEZ6 NOX1 SLFNL1 FBXO3 ADAM11 C1orf52 LOC100507065 MS4A6A PITPNM2 LOC100128751 VAC14 AMBRA1 IFNL1
TSGA13 GRPR SCARA5 ODF4 OASL ST8SIA3 PCARE ATXN8OS PURG UBE2O GKN2 THY1 RTEL1 ENTR1 SASH3 CIRBP-AS1 EIF4E GRP NKAIN4 SNX22 CLXN ITGA11 CTLA4 TKTL1 SUPT7L
SH3GLB1 NLE1 TFEC KCNJ10 MAGI1-IT1 C12orf76 PRF1 FAM47C EPHA3 CLDN18 CATSPERT OR3A2 MAGEB1 GNLY FMO3 ASB11 KRTAP17-1 ZNF408 MATCAP1 TTC28-AS1 ADORA2A-AS1 GARIN1B DLGAP3 ZNF830 NR6A1
LOC100131691 CYTH4 SLC9A5 BCL2L10 SH2D1A LGI4 CCDC170 C3AR1 LY86 NSG2 NAT10 GATD1 TCL1A F5 BTG1 FABP3 DSG3 RLIG1 TRPM7 SDR9C7 CYP2A6 ATP2B3 MRPL45 SCAMP1 CACNA1E
RAD23B KCNJ5 CALCRL PER3P1 C10orf90 DRD2 IL22 TRAV8-1 GPR173 RBCK1 ECI2 TEX47 WDR27 LAMB4 NEU4 OXER1 AHSP FBXO39 SLC25A34 GNB5 GREM1 GLRA3 KDR KCNE2 ZNF300P1
MYOZ2 SLC5A5 MDGA1 TAS1R2 HPGDS IQCF3 IKZF3 CPN1 AVPR2 OR11A1 SLCO6A1 SH3GL1P2 FOXP2 CLEC4M RUNX1T1 XPNPEP2 C21orf91-OT1 TSNARE1 GJD2 TANGO6 DUSP21 WWTR1-AS1 NETO1 SCML4 PTPRN
LILRB3 MUC5AC TAF1C CRYGN WDFY4 GPR75 SBF2 LINC00550 MAMDC4 ABCB11 SVEP1 KLHL11 PKHD1 C10orf62 GPR68 TRAV24 AFAP1-AS1 FOLR2 PRDM14 MIP SOCS7 DRC2 NDRG4 MAP1LC3A MTCL3
COPS2 GIMAP8 CAMK2A C1orf94 KCNE4 LINC00161 PEX12 CD244 RGS8 BARX2 BIRC7 GLRA2 ZNF547 NKAIN3 EDIL3 PIGR TREML3P TAS2R7 ZC3H7B COL3A1 PARP16 AIF1 GABBR2 VENTX TIRAP
MAPT-AS1 RS1 SMARCAD1 CRMA KIF26B OPRM1 OTP GPR62 CNIH2 HCG4B NOX5 MOV10L1 PRG4 PHLPP2 SPATA31F2P PGBDF CATSPERZ PLA2G6 TNP2 CFAP119 HTR1B PRND LMX1A TBX21 ADM2
TSGA10IP NR4A3 LOC100507520 FBXO40 LOC153684 PCGEM1 KCNK16 GPRIN3 SLC5A12 PDE6G LRRC2 SIRPB1 DEFA4 TCAP C2orf80 KCNA5 PAK3 SV2B SLC45A1 RSPO1 SLC8A3 SEC31B LOC284865 TRBV7-3 ZNHIT3
HMHB1 ERAL1 CYMP CCL13 LAMA4 LOC284798 EIF2B1 ZCCHC18 IL18BP AATF LIPF ZNHIT6 OR2C1 SLC7A9 IRS4 NEUROD4 PES1 SNHG7 LOC400654 ACD CD300LG SMR3B TREM1 RHAG INSL5
GALR1 LOC284395 GLDN C9orf163 LTF ZNF446 HLA-DOA SUZ12 VSIG1 UBE2D3 ALLC KCNK13 GNB3 URM1 POLN NUBP2 IGLV4-3 IST1 SEZ6L ALDOB CLDN19 MMP24 AVPR1B DMRTA2 CA1
TUSC7 PTPN7 BCL10 MUC5B FCRL5 ENKUR RBM19 FTO DTWD1 SLC5A7 DLGAP2 LEO1 RLN3 GNAO1 SPO11 EXOC3L2 MDN1 LALBA MROH8 SEPTIN4 P2RX2 IGLV3-19 TEPSIN SLC1A2 LOC200772
ASB4 SAMD15 STK16 OPCML GRM4 ADAD2 ABLIM2 GFAP TEX38 GLIS1 ATP4B SACS-AS1 NTM TLX3 TRAV10 ASPN PPP1R2C BBIP1 SMOC1 ZSCAN22 TEX13B CLEC4E POLR3H LOC339593 GBP4
APC2 PDE11A SIT1 TAGAP ANGPT4 CR1 LINS1 AFG2B SFSWAP LINC02873 SLC25A2 KCNK10 FAM9B STAC3 POSTN SHISA6 MASP2 TTR LEFTY1 FGR LOC100507353 CMAHP LINC00319 CCL18 SYNRG
MYOCD SMAD5-AS1 ODAD3 NEURL1 ABCC9 FOXN4 NPTX1 SSC5D RGN GNRHR PADI4 KCNS2 SERPINA4 ATRNL1 FER1L5 ELOVL3 STGC3 DUT TBX5 DOK3 LRRC37A5P CSH2 PSMG4 EMCN DOHH
HTRA4 LIME1 AURKC TRAV6 ANKRD55 API5 CA4 CD163 LINC00574 SNAPC4 FAM135B MYH16 NAT8 TMED6 CLTC SPRR4 LMF2 KRT71 FCN2 COLEC11 PLN SERPIND1 FASLG C20orf173 LOC100507506
RPL13 TXNL4B FOXR1 ZNF19 YTHDC2 GIT1 BCAN OFCC1 OLFM3 MYLK2 NUP43 STMN2 TMEM174 SCARF2 GRIN1 CRYGC ZNF460 TRPC2 ANKS3 SNHG29 SLIRP-OT1 CAMK2N2 LOC286370 ACTL6B CACNA1G
MFSD12 TNR KCNJ13 LINC00525 TYRO3P HSD3B1 GPR183 CCNP KIR2DL4 SMNDC1 TLR7 LOC648987 TNFAIP6 LOC100128176 HDLBP TELO2 ZNFX1 ZIC3 PCDHGC3 GABRG2 GARIN4 NSG1 FGL2 NTRK2 AVIL
TEX56P CADPS POMK GRIN2B ATMIN DHX58 CHRNB3 FPR2 NKAIN2 AR THAP6 FAIM2 CDC14C FGL1 CRISP2 IL21 SNX12 KSR1 AKAIN1 SOAT2 GDF5 LRRN4CL LILRB2 SLC30A3 LOC692247
LOC285593 SYT9 BLOC1S6 IRF7 CER1 IHH ALDH1A1 PP12719 PSG1 TOX3 CCL5 CALB1 GRIA1 GABPB1-IT1 LOC727944 LRRC43 GTSF1 SPMIP2 VPS13C C4orf17 LINC00515 MAPKBP1 EEF2 TMPRSS6 TRIM63
BASP1-AS1 ZNF483 CT83 STUM TAT NEUROG1 SPATA46 CFAP157 EFS IAPP SLCO2B1 ICE2 GCKR WNT6 OPTC DPEP3 ADARB2 ZAR1 TNFSF18 SPESP1 SCGN RPF1 NXNL1 TEX26-AS1 GTF2A2
PLPP7 KRT6B ZC3H12D PCDHB7 LILRA2 CEACAM4 SCN10A ZNF660 ANGPTL2 ETV3 THG1L C5orf47 MPEG1 IL21R HDAC10 P2RX1 ZNF548 CACNA1I KIF5A MZF1 STX1B FBXL19-AS1 CNTNAP5 GP2 NTS
XIRP1 PCBP1-AS1 ADAM20 NOX3 IL23R ABCA13 BMP8B RAB3IL1 PSMD11 FUT6 ACADS PDE4D LOC574538 CACNG1 LOC286359 SYT4 TLDC2 SPINK1 DPYSL5 ATG13 OGFR AIRE FAM178B LOC100130938 LRP2
LOC100506470 FAM151A CPS1-IT1 ADAT3 MPZ NCAN ITGAX ADSL LOC100130950 LINC00173 MAGEB2 SERPINA12 DSCAM CCDC197 GAD2 PPP1R27 CALCA PXT1 AQP10 WNT2 PKD1L1-AS1 INKA1 FYB2 DPPA5 ADH6
DHX38 KCNA6 PMFBP1 GCNT4 MIRLET7BHG PTGER1 PLA2G2A ISLR FRMPD4 LCP2 ALOX15B RFPL3 COQ4 MYO7A LINC01554 PROKR2 RSPH6A POLL F2RL2 SCN1A IL33R CFAP251 CNR2 TTLL9 PRLR
SFTPC FAM131B C8orf74 APOC1P1 CERS3 SLC13A3 MIR1-1HG OXT TUBA3C FBXO30 MOBP LOC401463 OPALIN MAPK8IP3 AWAT1 DNALI1 RGSL1 FAM43B LOC100505658 OPN5 CNGB3 IL17A OOEP EPHA7 PAX2
CYGB CDHR1 DNAAF8 FUT2BP AP1G1 TADA2A NKX2-1-AS1 GLP1R LOC100130700 KIF25-AS1 RAX2 LOC157273 TECTB TIAL1 RHBG FKBP11 AQP7 LYZL4 IL37 TRBV7-8 STARD9 PTHLH MYH8 C11orf42 SAG
LRRC15 MTMR14 ADAM12 TAF9 IQCF1 FLJ37201 LOC100505498 POU5F2 TMC2 TTLL11 COL2A1 GPR27 KRT34 USP8 GCM2 NPM2 RGL4 DNAH10 PBOV1 GYS2 AQP4 ITGA10 TLR4 LOC100506929 CHRNA10
FMN2 IFNA1 C15orf40 ESX1 TRAV22 ASCL1 EEF1A1 LOC100499194 KIR2DS4 KALRN IPCEF1 SMCO1 CIROZ COL11A2 SNCG MNX1 STH KIRREL3 GPR37L1 IKBKB RPL13AP17 HS2ST1 B3GALT1 COL5A1 LINC01550
TLL1 SLC5A1 SOX11 MEDAG OSBPL7 TRAV25 LOC143188 IL5RA PLEKHG7 CTXN3 ENPP1 KRT82 EDDM3B TMEM132D TEKT5 MIR3936HG TRAV12-1 GYPA VNN3P SMIM24 SH2D3C TRABD2A ANKRD26P3 SAA3P NOS1
TCP11L2 SLC1A7 TSHB TSNAXIP1 MICAL1 C6orf58 KCNB2 ATG16L2 ABCC12 SLC30A8 MTSS2 TRAV12-3 LINC00174 TMCO5A SLC28A1 GCG IGHV1-69 SERPINA2 NLRP8 HCAR1 AGAP11 C22orf23 PLPPR5 ZC2HC1B SI
TMEM239 PTPRCAP GRIK2 CCNDBP1 CLPS ACOT12 RUNDC3A MOGAT2 SGCA GIPR GPR88 LHX1 LYPLAL1 SOFU1 AP2B1 KCNQ1DN TXNDC2 FLCN CDH23 GCGR PHOX2B LOC100507534 CCR2 NCR1 LRRC4
SHC3 IFI27L1 AP1S2 SULT2A1 WASHC3 CIMIP2B CEP290 CDK5R1 SPOCK3 HNF4A UBAP1L OR2H1 LOC644135 RHOT1 LINC01565 QRFPR SMCR8 ATP1B2 SOX1 PTGFR LELP1 TRAF6 CEND1 FAM78A TAF15
KCNE5 DSCR8 LOC155060 MGC15885 MTNR1B COMMD9 CCDC172 SPINK5 SLC11A1 SGTA SACK1A BAALC LOC100506895 ATXN1L ZNF215 LOC100506691 ADISSP RHOJ CLCN7 DNAH2 CD84 LOC100505515 ANKRD13B LOC100506557 CEACAM7
KIAA0930 KRABD1-AS1 TET2 ESAM PRSS58 GPR35 FAM215A CD3D SHPRH CRX LOC729173 MROH9 UBALD1 ZNF606 VNN1 PPP3R2 CACTIN ADAMTS8 DLL4 MMP15 FAM170A GZMK LOC253573 BTNL2 CALML6
TMOD2 SFRP5 CYP3A5 BPIFA3 NCR2 SIX5 ZSWIM8 APBB1IP TRAV9-2 CRYGD RPH3A TRPC6 PCMT1 GRIN2C SLC24A2 CD80 OR5J2 PRELP CMTM5 TMEM165 FIBIN LOC100132735 ITLN1 CALB2 FRMD8P1
CORO2B DGKI ELN CD38 CDHR3 PPP4R1L DIO3OS MAVS PTPRN2 DMBT1 CYP27C1 ZNF407 SOX10 SLA SCGB3A1 TSSK1B PER1 FAM184B LOC729164 RBM23 ZNF365 CELA2A APH1B PLAC9 ZBTB32
SOX14 SHC4 SLC6A20 CCND2 OR1A1 SP140 IGLV1-40 GPR21 CALHM6 BHMT RHOT2 ZNF23 TCF12 SLITRK6 KLKB1 KLRD1 CLDND2 GPA33 SEMA6D PLEK INPP5E SSPOP MAPK6 QRICH2 PAX3
CCDC13 SLC7A6 SPAG6 AMH VWA3A MXRA8 LOC100507419 SELENOO RDH16 FOXF1 NFAM1 ZSWIM1 LINC00226 OR51B2 LINC00330 LOC93432 ATXN3L FGF17 CNTNAP1 PGK2 IL40 NHEJ1 LOC284648 LINC00310 AMPH
AANAT EGR4 MON2 ZNRF4 LINC00293 TSPO2 COL5A3 DISP3 HMX2 GYPE SHISA7 LACRT SLC22A8 NBR2 GCK C3orf36 COL24A1 FGF3 PDE10A YY2 FPR1 GALR2 HCN4 CCDC152 PRR22
USP29 SIGLEC9 ATP13A5 FSHB LTBP4 IZUMO4 PLAC4 LOC100507443 RHBDL1 LRRC56 EIF2S3 TMEM80 PRLHR LDHAL6B SH2B3 ECSCR KCNH6 LOC100506236 ATAT1 LINC00486 VSX1 CGA CLECL1 CFP CBARP
SARDH SPSB4 CLRN1-AS1 PLIN5 FCER2 ARPP19 ELP1 H2BC14 RTP3 TRAJ28 GFOD2 MSANTD2 CPXM2 LOC149373 GPR135 SCGB1C1 SLC6A14 LOC100130331 CTRC CACNG7 NPY5R RNF111 ZNF221 FBXO9 PLD4
LAT2 RGS4 NECTIN3-AS1 COL10A1 FGF10 PSMF1 PLA2G5 FCMR PCDHB1 NECTIN1 METTL26 ATG2B LINC00311 SIGLEC7 ASB6 LOC151760 OR14J1 GUCY1A1 BRD7P3 HTR1F C19orf25 SPATA31E1 PTGDS KIR3DL1 NEUROD2
CYP4Z1 SFRP2 HRC LOC100134368 LINC00589 PRKCA ASPG ASB16 ABCC11 TIMM13 FLJ32154 FGB KLHL4 IKZF5 DCHS2 SOX15 NR0B2 MRGPRX4 ANK1 GCNT7 PRAC2 IL26 ISLR2 LOC100130100 DEFA6
NCF4 CRMP1 CD33 AMER2 D2HGDH FREM1 METTL21C BRICD5 ITGAD SCN9A ADAMTSL1 FLJ31356 PRODH2 OTC CPLX3 GPR55 MAPK11 TRPV5

Gene list: SNU119
cell line derived from ovary (Cancer Cell Line Encyclopedia)
